Umbilical hernia
Homo sapiens, Enrichr library PheWeb 2019

Set type: genes mapped to variants associated with a trait
Resource: http://pheweb.sph.umich.edu/

Genes (27):
SLC25A24, FSHR, QPRT, KCND2, SPRY2, IL5RA, TENM4, CDH11, WDR70, SPN, ARL15, BCAS1, GDNF, TPBG, NFIB, MCM10, TGFA, TTC14, TENM3, ATP6V1D, RP11-181C3.1, CDH9, UCMA, FRA10AC1, NR4A3,
AL117190.3, PALS1
